Organism: Homo sapiens
Source: Blood transcription modules (Li and others, 2014)

Genes (12):
BCL6 CCR1 CEBPB DUSP6 FOS HCAR3 IER3 MAML3 PLXDC2 RIN2 TFEC TIMP2

Module: enriched in monocytes (III) (M73)
